Organism: Mus musculus
Source: MSigDB 2026.2.Mm, Mammalian Phenotype Ontology

Members (42):
Plat Ptger1 Tgfb2 Dnajc12 Ddc Nr4a2 Nenf Cdh2 Celf6 Kcnj6 Vps35 Hipk2 Gjb6 Pah Tnc Th Per1 Slc6a3 Khdrbs2 Ppargc1a Pitx3 Hprt1 Pgam5 Lrtm2 Mdk
Spr Sstr2 Gpr88 Ucp2 Gpr37 Pts Esr2 Snca Il6 Pink1 Sorcs2 Tor1a Gch1 Prl Slc18a2 Foxp2 Drd3

Set: MP_DECREASED_DOPAMINE_LEVEL
less than the normal amount of this catecholamine neurotransmitter and neurohormone, derived from tyrosine and the precursor to norepinephrine and epinephrine; functions as a neurotransmitter in the brain and as a hormone to inhibit the release of prolactin from the anterior lobe of the pituitary
Exact source: MP:0005643
